Organism: Mus musculus
Source: miEAA, GO Annotations indirect mature

microRNAs (125):
- mmu-miR-290a-5p
- mmu-miR-27b-3p
- mmu-miR-687
- mmu-miR-696
- mmu-miR-466j
- mmu-miR-410-3p
- mmu-miR-204-5p
- mmu-miR-466q
- mmu-miR-503-5p
- mmu-miR-466a-5p
- mmu-miR-466e-3p
- mmu-miR-344e-3p
- mmu-miR-1198-5p
- mmu-miR-466p-5p
- mmu-miR-148a-3p
- mmu-miR-335-3p
- mmu-miR-669f-3p
- mmu-miR-466n-5p
- mmu-miR-23a-5p
- mmu-miR-694
- mmu-miR-1a-3p
- mmu-miR-1904
- mmu-miR-741-3p
- mmu-miR-758-3p
- mmu-miR-34b-5p
- mmu-miR-21a-5p
- mmu-miR-195a-5p
- mmu-miR-362-3p
- mmu-miR-466i-5p
- mmu-miR-3097-5p
- mmu-miR-466b-3p
- mmu-miR-34c-5p
- mmu-miR-335-5p
- mmu-miR-1192
- mmu-miR-210-3p
- mmu-miR-466a-3p
- mmu-miR-365-3p
- mmu-miR-223-3p
- mmu-miR-466d-3p
- mmu-miR-7b-5p
- mmu-miR-17-5p
- mmu-miR-106a-5p
- mmu-miR-200a-3p
- mmu-miR-216a-5p
- mmu-miR-466m-5p
- mmu-miR-425-5p
- mmu-miR-486a-5p
- mmu-miR-301a-3p
- mmu-miR-3087-3p
- mmu-miR-3084-3p
- mmu-miR-20b-5p
- mmu-miR-329-3p
- mmu-miR-203-3p
- mmu-miR-26b-5p
- mmu-miR-182-5p
- mmu-miR-18a-5p
- mmu-miR-217-5p
- mmu-miR-129-5p
- mmu-miR-1839-5p
- mmu-miR-466e-5p
- mmu-miR-205-5p
- mmu-miR-327
- mmu-miR-5108
- mmu-miR-374b-5p
- mmu-miR-669m-5p
- mmu-miR-340-5p
- mmu-miR-495-3p
- mmu-miR-3473a
- mmu-miR-127-3p
- mmu-miR-19a-3p
- mmu-miR-1187
- mmu-miR-466c-3p
- mmu-miR-541-5p
- mmu-miR-214-3p
- mmu-miR-429-3p
- mmu-miR-466i-3p
- mmu-miR-5101
- mmu-miR-20a-5p
- mmu-miR-466p-3p
- mmu-miR-26a-5p
- mmu-miR-712-5p
- mmu-miR-466h-5p
- mmu-miR-324-3p
- mmu-miR-466k
- mmu-miR-19b-3p
- mmu-miR-466d-5p
- mmu-let-7e-5p
- mmu-miR-466o-3p
- mmu-miR-292a-5p
- mmu-miR-466f-5p
- mmu-miR-152-3p
- mmu-miR-16-5p
- mmu-miR-350-3p
- mmu-miR-466l-3p
- mmu-miR-499-5p
- mmu-miR-1958
- mmu-miR-467g
- mmu-miR-494-3p
- mmu-miR-466f-3p
- mmu-miR-27a-3p
- mmu-miR-1b-5p
- mmu-miR-449a-5p
- mmu-miR-93-5p
- mmu-miR-141-3p
- mmu-miR-466l-5p
- mmu-miR-467f
- mmu-miR-297a-5p
- mmu-miR-376b-3p
- mmu-miR-297b-3p
- mmu-miR-369-3p
- mmu-miR-181a-5p
- mmu-miR-511-3p
- mmu-miR-34a-5p
- mmu-miR-15a-5p
- mmu-miR-466m-3p
- mmu-miR-144-3p
- mmu-miR-568
- mmu-miR-3098-3p
- mmu-miR-3105-3p
- mmu-miR-497a-5p
- mmu-miR-106b-5p
- mmu-miR-344d-3p
- mmu-miR-9-5p
- mmu-miR-764-5p
- mmu-miR-24-3p

microRNA set: B cell proliferation (GO:0042100)
